Organism: Dictyostelium discoideum
Source: Gene Ontology annotations
Aspect: biological process
Evidence codes: IBA biological aspect of ancestor; IEA electronic annotation

Genes annotated directly (1):
- folC (folylpolyglutamate synthase): involved in, IBA; IEA

GO term: tetrahydrofolylpolyglutamate biosynthetic process
The chemical reactions and pathways resulting in the formation of tetrahydrofolylpolyglutamate, a folate derivative comprising tetrahydrofolate attached to a chain of glutamate residues.
Identifier: GO:0046901
Synonyms: tetrahydrofolate polyglutamylation; tetrahydrofolyl-[Glu](n) biosynthesis; tetrahydrofolyl-[Glu](n) biosynthetic process; tetrahydrofolylpolyglutamate anabolism; tetrahydrofolylpolyglutamate biosynthesis; tetrahydrofolylpolyglutamate formation
Parent terms: is a folic acid-containing compound biosynthetic process; is a tetrahydrofolylpolyglutamate metabolic process
